Organism: Homo sapiens
Source: ChEA3 tissue library, lymphatic
Content: genes co-expressed with the factor in samples of this tissue

Co-expressed genes (300):
D2HGDH, LMNTD2, RNF166, CROCC, CLUHP3, TEPSIN, YPEL3, EML3, ZNF316, EDC4, GDPD3, SUN2, RP11-206L10.2, ATXN7L3, U82670.9, RRN3P1, AGAP6, CICP4, ZSWIM8, CTD-2575K13.6, CFAP410, NBPF8, RBM5, POMT1, ABHD17A,
SLC25A29, SLC35E2B, NLRP1, AP000347.2, CICP16, MTA1, AP000347.4, NTN5, FLYWCH1, NPIPA1, RASAL3, NISCH, RP11-274B21.3, ING5, CUL9, ADCY10P1, TUBGCP6, MLLT6, PIANP, GOLGA2P10, TNFRSF14, NUMA1, ZNF80, JMJD7-PLA2G4B, AGAP4,
ANKK1, TP53I13, KHNYN, RP11-274B21.2, VPS51, ZNF831, GRAMD1A, GIGYF1, NBPF12, FHIP2B, NBPF11, AKAP8L, CRAMP1, RXRB, HOXB2, RP11-949J7.8, AC241585.1, DCAF8, PCBP4, MAN2A2, MINK1, CSNK1G2, PCGF3, EEF1D, CBX7,
RNF126, MPRIP, CROCCP2, FAM193B, HCG4, PLCH2, AC004985.12, WDTC1, STX16-NPEPL1, ARHGEF1, NBPF15, ARRDC2, NTNG2, FMNL1, PPP2R5B, ZNF862, AP4B1, PNMA3, RASA4CP, RAB43, PBXIP1, SYNGAP1, ASXL1, BTN3A1, CAPN10,
AC245100.1, POU5F1P3, RP11-274B21.12, MIGA2, CSAD, SH2B1, EHMT2, ZBTB40, MAPK8IP3, EXOC3, FAM219B, OBSCN, AGAP2, TPRG1, EEIG1, WASH5P, AKAP17A, BICDL1, FCHSD1, RP13-608F4.5, NEURL4, CDK3, RALGDS, EOLA2, RP11-384K6.6,
AGAP7P, MC1R, RP11-419C5.2, PNPLA2, LMF1, DGKQ, ANKRD13D, CTA-963H5.5, POFUT2, PPP6R2, RP11-274B21.4, AFG3L1P, RP11-345P4.6, PELP1, AGAP5, PAXBP1, HLA-F, NFKB2, FAM90A2P, CYP4F35P, TBKBP1, RP13-726E6.2, GOLGA7B, PLEKHM2, TRAV3,
COLGALT2, PIK3IP1, MNT, ZFP36L2, SH3BP1, RFPL3S, ZNF598, RP11-574K11.31, CD27, BAHD1, WDR81, TNK1, RP11-182J1.14, MCM3AP, DEXI, ABCD4, DFFBP1, CFAP44, MATN1, HDAC10, TBC1D2B, SKOR1, RP4-669L17.8, H1-10, FYN,
PKD1P6, MYLK4, KMT2B, NFATC2IP, FBXL19, ZNF137P, MAP3K10, ENGASE, RP11-261C10.7, CCNL2, SNRNP70, BET1L, RP11-465B22.3, TMEM62, RP11-1212A22.4, LRCH4, PHF1, GMEB2, ZNF276, RP11-89K11.1, E4F1, RP11-763B22.3, STK11, NRN1L, TAF1C,
RP11-392E22.9, SAP25, ARIH2, AC005154.7, MICE, ALKBH6, CD6, AGAP10P, ATG2A, TRIM41, PHF10, TRAF1, XYLT2, TMEM259, TMEM191A, RP4-816N1.8, FAM231D, C1QTNF6, GFOD3P, DCAF15, SFI1, TMEM63A, ARMH1, INO80E, DCST1,
CSPG4P10, IL11RA, ATP13A1, BTG1, FAM53C, TRAV35, INTS3, AC138969.4, SBNO2, ADAT1, AMMECR1L, TMEM86B, CRTC3, RASA3, DENND6A, PLA2G4B, OR10AH1P, TRIM39, RP11-6L6.2, BTG1P1, CAPN3, GARIN4, MDC1, KB-1572G7.5, THBS3,
MROH1, FAM86B3P, CACNA1I, FAM90A12, PPP1R35, FAM229A, CTC-559E9.12, NPIPP1, CASP1P2, DGAT1, PBX2, TMEM265, ZFYVE28, RP11-1212A22.1, LMBR1L, CHKB, MSL3, HOXB3, RP11-106M3.2, DPEP2, IRF2BP2, RGPD2, KLC2, TEKTIP1, INCA1,
GAPDHS, TADA2B, BMP8A, CH17-472G23.4, ZNF529, CTDNEP1, MIB2, ATXN2L, ZCCHC18, DNASE1L2, PDPR, TAFAZZIN, TRBV7-9, CNIH2, ASB6, TSPYL2, CARMIL2, MED15, POU6F1, ABTB1, ZNF707, ABCA7, CAPN15, MMP24OS, TRAV19

Transcription factor: SGSM2 (small G protein signaling modulator 2)
